positive regulation of transcription by RNA polymerase I
Schizosaccharomyces pombe, Gene Ontology annotations

Any process that activates or increases the frequency, rate or extent of transcription mediated by RNA polymerase I.

Identifier: GO:0045943
Synonyms: positive regulation of transcription from Pol I promoter; positive regulation of transcription from RNA polymerase I promoter; up regulation of transcription from RNA polymerase I promoter; up-regulation of transcription from RNA polymerase I promoter; upregulation of transcription from RNA polymerase I promoter
Parent terms: is a regulation of transcription by RNA polymerase I; is a positive regulation of DNA-templated transcription
Regulates: positively regulates transcription by RNA polymerase I
Child terms with annotated genes: positive regulation of transcription of nucleolar large rRNA by RNA polymerase I (1)
Aspect: biological process
Evidence codes: IBA biological aspect of ancestor; IEA electronic annotation; NAS non-traceable author statement

Genes annotated directly (7):
- lsc1 (Lsk1 associated cyclin): involved in, NAS PMID:21931816
- lsg1 (Lsk1 complex gamma subunit lsg1): involved in, NAS PMID:21931816; IBA
- lsk1 (P-TEFb-associated cyclin-dependent protein kinase Lsk1): involved in, NAS PMID:21931816
- nan1 (U3 snoRNP-associated protein Nan1): involved in, IEA; IBA
- prh1 (ATP-dependent RNA helicase Prh1): involved in, IBA
- utp10 (U3 snoRNP-associated protein Utp10): involved in, IBA
- utp15 (U3 snoRNP protein Utp15): involved in, IBA

Complexes and other annotated entities (1):
- Carboxy-terminal domain protein kinase complex: involved in, NAS PMID:21931816

Further genes annotated to more specific terms (1):
- pwp1 (WD repeat protein)
